# bundle of His cell-Purkinje myocyte adhesion involved in cell communication (GO:0086073)

Organism: Homo sapiens
Source: miEAA, GO Annotations indirect mature

microRNAs (72):
hsa-miR-381-3p, hsa-miR-4717-5p, hsa-miR-615-3p, hsa-miR-548ay-3p, hsa-miR-6795-3p, hsa-miR-494-3p, hsa-miR-544a, hsa-miR-186-5p, hsa-miR-510-3p, hsa-miR-556-3p, hsa-miR-4470, hsa-miR-29c-3p, hsa-miR-4789-5p, hsa-miR-29b-3p, hsa-miR-8485, hsa-let-7f-1-3p, hsa-miR-3065-5p, hsa-miR-300, hsa-miR-1185-2-3p, hsa-miR-1295b-3p, hsa-miR-30c-5p, hsa-miR-15a-3p, hsa-miR-944, hsa-miR-548aj-3p, hsa-miR-548ae-3p,
hsa-miR-215-3p, hsa-miR-30a-5p, hsa-let-7b-5p, hsa-miR-6891-3p, hsa-miR-5704, hsa-miR-25-3p, hsa-miR-6760-3p, hsa-miR-6887-3p, hsa-miR-15b-5p, hsa-miR-7-5p, hsa-miR-29a-3p, hsa-miR-98-3p, hsa-miR-3613-3p, hsa-miR-335-5p, hsa-miR-548t-3p, hsa-miR-1-3p, hsa-miR-222-3p, hsa-miR-24-3p, hsa-miR-1185-1-3p, hsa-miR-155-5p, hsa-miR-5700, hsa-miR-548at-3p, hsa-let-7a-3p, hsa-miR-16-5p, hsa-miR-548aa,
hsa-miR-9-5p, hsa-miR-6826-3p, hsa-miR-548ah-3p, hsa-miR-603, hsa-miR-182-5p, hsa-let-7e-5p, hsa-miR-4666a-3p, hsa-let-7f-2-3p, hsa-miR-8064, hsa-miR-34a-5p, hsa-miR-5589-3p, hsa-miR-124-3p, hsa-miR-6072, hsa-miR-548x-3p, hsa-miR-744-5p, hsa-miR-548ap-3p, hsa-miR-548aq-3p, hsa-let-7b-3p, hsa-miR-548am-3p, hsa-miR-548as-3p, hsa-miR-126-5p, hsa-miR-548j-3p
